GO term: ER-dependent peroxisome organization
Species: Candida albicans SC5314
Database: Gene Ontology annotations
Description: A process of peroxisome organization in which assembly or arrangement of constituent parts takes place in the endoplasmic reticulum.
Identifier: GO:0032581
Synonyms: endoplasmic reticulum-dependent peroxisome organization; ER-dependent peroxisome organisation
Parent terms: is a peroxisome organization
Aspect: biological process
Evidence codes: ISO sequence orthology

Genes annotated directly (1):
- PEX3 (Pex3p): acts upstream of or within, ISO PMID:16978390
